GOBP_BEIGE_FAT_CELL_DIFFERENTIATION
Homo sapiens, MSigDB 2026.2.Hs, GO biological process

beige fat cell differentiation

Exact source: GO:0160274

Members (6):
APPBP2, CUL2, EHMT1, PPARG, PRDM16, RBX1
